Organism: Homo sapiens
Source: Enrichr library PFOCR Pathways 2023
Set type: genes read from a pathway figure of a published paper
Resource: https://pfocr.wikipathways.org/

Genes (9):
CTNNB1, LRP6, EGFR, GSK3B, LRP5, KRAS, GRB2, BRAF, APC

Gene set: PMC5871897 F3
Study: PMC5871897
